# NFIL3 (nuclear factor, interleukin 3 regulated)

Organism: Homo sapiens
Source: ChIP-Atlas target genes
Method: ChIP-seq peaks within 1 kb of the transcription start site, averaged over public experiments; at most 1,000 genes are listed

Genes ranked by mean peak score (1000):
TRIM74, SEC62, UAP1, TRIM50, RCL1, AKTIP, HERPUD1, DDX19B, USP54, CES1, PDXP, NR1D2, NKIRAS1, DDX42, CCDC47, CTPS1, IRF2BP1, ATF6, MRO, VNN3P, CTDSP2, TK1, LRMDA, ACSL5, DHRS12,
PER3, NQO2, UBAP1, RPL31, UGT2A3, SNX10, PCK2, NRL, MIR1-1HG, RNF19A, SLC2A4RG, ADGRG3, KNL1, HPX, EEIG1, ZNF706, CPB2, RPL23, PRODH2, FBXO3, SLC7A6, COL21A1, PNN, SIAH1, AGT,
TBCCD1, DNAJB11, ZNF460, FAM76A, BAZ1B, ZBTB38, PANK1, SUMO2, AJUBA, SDHAF1, HGD, CRYGC, SLC2A14, RANGAP1, ATP8B3, NPAS4, NR4A1, SF3A2, PLEKHJ1, YARS1, S100PBP, TTC31, PPARGC1A, IL27, CLRN2,
OSER1, LMNB1, LONRF3, SREBF2, NFKBIA, SLC45A4, HAL, DNAJC2, MYBPHL, TANK, ADRM1, JAML, NAA60, FILIP1L, CMSS1, PRKN, PACRG, MAP4, ARNT, CRLS1, GZF1, ASXL2, FGL1, SAMD4A, PGK1,
FLRT3, SNAPC1, PUS10, PEX13, PLD1, ECI2, MICA, OPLAH, RBP4, GPX3, PABPN1, USP16, SLC25A18, CCDC171, RIPK2, ANGPTL1, ZNF101, RNF43, ATXN7, MRPL55, MEIS1, SREBF1, EFNA1, RRP12, MTHFD1L,
AP5S1, CASC3, TRIM8, LGALSL, HPR, SPAST, MRPS15, BRCA1, RMDN2, UBE2A, UTP14C, SIRT2, NFKBIB, DDX5, TOPORS, TZMP1, XKR7, TRIB1, KIAA0232, SHANK2, CCR6, POGZ, NINJ1, SPATA2, AHSG,
MTRNR2L2, FOXA2, CD3D, UGT2B10, HP, TEF, PIWIL2, DCAF11, AHNAK, BZW2, PRKAR1A, MCL1, UBE2B, CDKL3, LZTS3, MRS2, TBL1X, CHN2, ATF3, ZNF608, ANKRD40, TNFSF4, ANGPTL8, TIMM44, APOA2,
ROGDI, CFLAR, TRIM7, MAL2, TMEM9, SLC30A1, FGA, RGR, DCDC2, EIF1, RNF169, H2BC15, H2AC15, FBRS, DDX59, SNX21, ADRA1A, CD14, ATG7, MARCHF5, CPEB3, HMGN4, EPB41L2, SLC10A5, IQSEC3,
ETFDH, C4orf46, YIF1B, PLK3, CLGN, PGC, STMP1, CREB5, SLC33A1, CDKL4, RSU1, BAIAP2, OGFOD2, PIP4K2B, HNRNPH1, ARHGEF10L, EFR3A, SLC35D1, S100A16, NISCH, INPP4A, FGD4, EXD2, GATAD1, H2AZ2,
LOC101928764, FUT5, UQCRB, HIVEP2, NKRF, FAM107B, SLC9B1, SRARP, ZCWPW2, IGF2R, AZI2, EMSY, H3C3, ACSM2B, PRMT5, COQ5, ERP29, RAB7A, PCBP2, DENND4A, UBB, STK35, VTN, SARM1, ERGIC3,
CLDN14, ZMYND11, TIGD2, MBIP, SAXO2, EFL1, NEU1, MLLT11, CDC42SE1, ZBTB10, NDUFB6, HINT3, PARP4, ANKRD40CL, MAT1A, ENG, ADNP, NBR1, LIN9, RCAN2, SAA4, RNF38, IPO4, MREG, FAM53C,
CDC25C, JDP2, ARHGAP45, DCTN2, CHPT1, BCL6, PEBP1, WDR81, CYP4V2, DNAJA2, TRMT44, ACOX3, MRC2, SH3PXD2A, LRRC59, HAPSTR1, INHBE, SEC14L1, MAMSTR, LARP1, KCNMB3, LYRM1, DCUN1D3, LRG1, APOH,
MTRNR2L8, CUEDC1, CST5, ZC3H6, CYREN, DNAJC10, MXI1, FBXO48, APLF, LGR5, PTP4A1, SPATA1, TMEM140, PER1, DDB2, PALMD, TUT1, ZNHIT2, TNFRSF21, HTT, RPF2, NUP35, LRP10, ENPP3, SEPTIN9,
SCO1, ADPRM, TTI2, SERINC3, NR1I2, ACSM2A, KRT8, CARD9, RAB1A, CDKAL1, CHAF1A, TFEB, PICALM, CSTF1, AURKA, CCNB1IP1, URB1, TMIGD3, ADORA3, CLDN12, ETV4, ALDH3A1, HINT2, CYCS, MYDGF,
CBS, ADH4, ARSB, PREPL, CAMKMT, BTG1, CWC25, ACSM1, NHP2, ZNG1B, RAD23B, NOLC1, ACOX2, IFT172, PLK5, MICU1, CPSF4L, NHSL1, EXO5, GSTO1, TBC1D9, OSBPL6, NUP42, KHDRBS3, NAT8,
C9orf72, LTV1, MPV17, NME1-NME2, NME1, TRUB1, KLHL12, CDK5RAP1, SLC7A2, BHLHE40, HNMT, NDUFB4, MOCS3, DPM1, VAMP5, GOLGA6L2, APOM, NARS1, RASSF10, PDXK, ANGEL2, GOLGA5, JMJD1C, STX16, NFIL3,
ATXN1, AIG1, PHF19, S100A13, CHTOP, SULT1A4, SULT1A3, ZFYVE9, IRF2, RPS6KB2, PCBP1, GSPT1, RALGDS, FCF1, AREL1, IL1RN, SLC51B, LPAR6, MIF4GD, AP3B1, IBTK, CAPS2, MAF, H4C4, ZFP91,
PDAP1, BUD31, SKA1, RFFL, CBX4, RTL10, GNB1L, DNAJC19, TOP1, DDC, MECP2, ANKH, MED17, NEURL2, CTSA, ANKS4B, TBC1D22A, POLQ, PCK1, PACSIN2, NT5C2, POLR1H, BRD10, IFIT1, DDX41,
AMBP, SNRPB, UGT2B7, SARDH, TRIM24, PRKAB1, IRGM, HACL2, TOMM20, C4BPB, DDX21, TSNAXIP1, RANBP10, HNRNPA3, STAT3, LEKR1, HOXD1, CFAP97D1, UBA6, NOL11, HOMER2, RPS7, LGALS3BP, IRF9, LONP2,
ABCC11, LMO7, USP36, DCP1A, CNOT10, TBL3, NFE2L2, SNRPC, TPD52L2, TMCO6, PLAAT5, PNPLA6, NEDD4L, ABCC6, FGG, RBM45, ZNG1E, ORM1, ANKRD1, SNX12, ZNG1A, ARID1B, ORM2, TNFSF13, SLC25A21,
PHLDB1, LOX, DNAJC28, C1RL, IARS1, RHBDD1, IRS1, CLCC1, MEX3C, IFT88, MRPL44, KIF11, CCT5, CCDC90B, NUF2, NDUFAF5, ESF1, IFIT3, GPR146, TTC6, FOXA1, SERPINF1, DAGLB, SELENOP, SCP2,
SEC23A, PGAP2, MIA2, POC1A, MRPS33, NOS2, SUPV3L1, PKP4, TSFM, BMF, SF3A3, COX16, RNF39, TMEM116, SMG6, PLBD2, CARS1, PUM3, GLTPD2, CCDC174, PPP1CC, PLEKHH3, CCR7, DBI, C2orf76,
SCOC, HPCAL1, SLC15A2, NREP, FEM1C, EVPLL, UQCRQ, GDF9, KRABD2, GGACT, WASHC3, PLEKHM3, FABP1, CLPB, INTS12, GSTCD, TSLIG1, RBBP4, MTO1, UBE4A, H2AZ1, PCGF2, P4HB, ZNF410, TMX4,
PPIG, PAF1, FBXO22, PHB2, EXOC6B, ZNG1C, ARSF, FYRD1, NAT10, TRMO, RRN3, MRPS23, OPA1, DDIT4, CALCRL, NTMT1, C11orf65, DOC2B, SYN3, RIOK3, STC2, HTR5A, ALG13, LRRC23, NECAP1,
FASTKD1, ATP9B, ZNF641, TGFBI, SPTSSA, SF3B6, PCNX4, FAM228B, NHLRC1, BSDC1, ZFP69B, TMEM242, F11, TRIAP1, SERPINE1, MOCS2, RPL27, UTP18, PSMB5, MBTD1, DMTN, SQOR, RAB37, ITPK1, PALM2AKAP2,
SNX17, RPL24, KANSL3, EIF2B4, TMEM123, SFR1, TAF1D, BKGD, COX18, ABHD16A, SLC16A3, TTC3, NCAPH2, LMF2, ZNG1F, ALDH18A1, AHCTF1, DYNLT2, ERMARD, KLB, ATXN1L, HAVCR2, CX3CL1, IFT38, UGT2B4,
OCRL, TRMT11, RBBP5, PKDCC, PITHD1, AURKB, ARHGAP26, MDP1, IL6R, KDM1A, SIX4, NDUFS3, KBTBD4, TRIM44, CCDC146, PPP1R15A, DTD2, CSK, CFB, POLR2J3, HSD17B4, CPVL, NOL7, KIFC3, ABCD3,
WASHC2C, CBLB, CA5A, RAB30, C1orf174, MANSC1, UBOX5, LSM12, FASTKD5, CENPC, AGFG2, MYO18A, SRRM1, PSMB4, NFKBIZ, NUPR1, CYP3A43, PRKRA, ZNF148, H4C12, ABHD6, VPS45, ILF2, SNX11, DEPDC5,
ACACB, NLRC4, NGEF, IRAK1BP1, FBXO11, SMAD7, TPK1, GNG5, DTX4, TRIP4, NEK2, HSPA9, CASZ1, HDGF, LCN15, ISL2, MBNL1, GPRC5C, TRMT10B, FRA10AC1, FAM13A, SLC25A12, INTS5, UBA52, F7,
SERPINA11, PLXNB1, PHF20, SLC7A11, TIPRL, SNX9, APOA5, RSL24D1, GTF3C3, CYBA, HOOK2, NUP153, ZNF571, ZNF540, LSM5, FBXO33, UNC93A, CCDC107, SNRPN, DCUN1D5, APPBP2, APOB, ACTR1B, PEX3, CYP3A5,
CNTRL, ADAT2, STPG1, NIPAL3, ITFG2, TEFM, SORT1, WDR74, CUL1, MON1A, TFB2M, ARB2A, CNST, CCL20, CGNL1, SEMA4G, SCLT1, CIC, C4orf33, RAB5IF, SSNA1, NPAS1, NDUFAF1, CRPPA, ANAPC2,
KANSL1, GALNT13, ERBB3, ZNF510, TCIRG1, MRPL38, EXPH5, ABT1, RAPGEF2, DCTN1, EIF4A1, CHMP2A, AMMECR1L, ADAMTSL2, RABGGTA, MARS1, GM2A, ARHGAP9, GLRA1, GREB1, ATF2, AP3S2, AHCY, MRPS18C, LCK,
KRTAP3-1, HELQ, EIF2S1, ATP6V1D, NDST3, PIGF, KAT7, IFIH1, GCA, CRIPT, GPT2, PSMC2, CCAR2, MZT2A, PEAK1, HMG20A, GARS1, CSNK1G2, ZNF165, COMMD2, CASP10, ERCC6L2, CLIP1, C3orf86P, PEX2,
C6orf89, WASHC5, NSMCE2, NFX1, EIF2S2, ECH1, WDR36, INTS9, HMBOX1, H2BC10, TTC1, SAR1B, MRPL45, EPB41, APOL1, RFX1, CCNL1, CASP9, FBH1, CCN2, AARS2, MRPS31, H4C3, A2M, SMG8,
PARD6A, MIEN1, CCP110, ACD, UTP23, TTC39C, SHMT2, SLC35A5, SCN1A, PCNA, CDS2, ATG3, CLK4, SHC2, METTL9, PYCR1, LDAH, TICRR, POMZP3, EXOSC9, DUS2, DIP2C-AS1, DDX28, BDP1, DSTYK,
RNMT, MIMS1, EPS8L3, DPY19L4, MTF2, G6PC1, RPL39, VTA1, TSSC4, NMBR, HRG, UBR4, ELL, GHITM, TIMM13, TNRC6B, DHRS3, L1CAM, ZNF670, TMEM14B, SNRPB2, SLC25A13, SF3B5, PPP2R5B, DLC1,
ZNF821, SLX4IP, ATP5MC2, VRK1, RALGAPB, PPARD, CPLX2, NCOA7, STK40, SIRT1, PCGF5, DDX1, CALCOCO2, NUP107, PPM1H, MOB4, FAM227B, DTWD1, ZNF587, TBC1D19, GBA1, AMBRA1, HCAR3, CASP8, GDF15,
PLEKHG6, PGBD4, MRPS21, EMC7, COQ7, C2, LRP1B, EIF2S3, AKIRIN2, PIKFYVE, PTPN4, MBNL2, BOD1L1, SLC39A10, LAMTOR5, CELSR3, TNFRSF19, RETREG2, GUK1, CNPPD1, ZBED3, KIF13A, ACBD4, UBA5, PSMA1,
PDE3B, NUTM2E, SULT2A1, PARP2, ZNF444, ETFB, CDK11A, TMEM101, POLR3E, COMMD1, BLOC1S5, ZNF687, SAP30BP, RECQL5, CRADD, VPS25, TACO1, ARRB1, RBKS, KIAA0319L, CYSTM1, BABAM2, ZFP36L1, ITGB3BP, FAM177A1,
EFCAB7, PSMA6, PRR13, POLG, PARL, CDIPT, RPL13A, ASNSD1, ASDURF, XRN2, UTP3, MIDEAS, H4C5, RNF213, OBI1, SCFD1, TTC23, LRRC28, GFOD1, DENND5A, TVP23B, RC3H2, PPP4R3B, LRRC37A3, FITM2
